# THYN1 (thymocyte nuclear protein 1)

Organism: Homo sapiens
Source: ChEA3 tissue library, urinary
Content: genes co-expressed with the factor in samples of this tissue

Co-expressed genes (300):
LCMT1, RTRAF, PTPMT1, SNRPD2, MRPL11, RPS3A, FKBP3, MRPL47, GTF3C6, POLR2G, TMSB15A, C14orf119, MRPL16, CHCHD1, TRAPPC2L, CDC26, SARNP, IFTAP, BOD1, DPY30, NAP1L3, RPL24, HAUS1, ALKBH2, SNRPF,
CUTC, RBIS, HDDC2, CCDC25, KAT14, RPS25, ZMAT2, HIKESHI, RPS12, MRPL45, CCNB1IP1, NDUFS5, FAM229B, PBDC1, PUS3, RPL12, PSMB7, RPS27A, TOMM6, NAE1, IFT52, LSM2, TTC1, SNRPE, HPF1,
CFDP1, SHLD1, C11orf98, GARIN5A, RPS6, LARP7, BEX2, CIB2, RPS23, TNNI3, SNRPD3, UXT, ART5, NSL1, ADPRM, CCDC167, SAAL1, RPL11, RPL26, PSMB1, BCCIP, PINX1, BEX3, CWC27, TMEM126A,
SELENOH, UQCR10, RPA3, PSMB5, TMEM126B, DMAC1, ARL3, PPP2R3C, TCEAL8, ZSCAN21, MRPL13, RPL7, EIF3L, ERH, EEF1B2, VDAC3, PSMB6, BUD13, SIRAL1, RPL22, APEX1, RSL24D1, EIF1B, SPA17, SNRPC,
PTTG1, MRPL21, PHF5A, SUMO1, SINHCAF, PSMA4, CAMLG, RPL17, PDRG1, STOML2, METAP2, RPL36AL, PQBP1, NUDT10, RPL27, CHCHD6, FKBP1B, MRPS9, RFXANK, DPCD, SNRPB2, RPL35A, GYG2, RPL41, SEPHS1,
PFDN4, PIN4, MAD2L2, RPS7, CBX1, NTHL1, UQCRH, EXTL2, ZFAND6, MRPL10, MRPL50, MRPS15, PMEL, CENPH, MPHOSPH6, NKAIN1, CFAP95, BEX1, RP11-572P18.1, NOP10, UFSP2, ZC4H2, NEDD8, SF3B6, MND1,
HMGN3, MSANTD3-TMEFF1, RIOK2, NUDT11, DNAAF2, TAF11, AIMP1, NDUFA8, ERG28, RPL32P29, TIMM8B, CLNS1A, CRYGEP, RPL31, SCG5, IFT46, IFI27L1, PRDX4, MRPL51, ANP32A, RPL26L1, RANGRF, NELFE, NGDN, PSMD10,
EAPP, ACP1, CIAPIN1, FOXH1, NUFIP1, LSM5, MTIF3, PPIL1, CUTA, DNAJC8, TMEM223, TMA7, COA4, CRABP1, PFDN5, CDO1, SS18L2, PSIP1, PIH1D1, UBLCP1, NSA2, EEF1E1, CUEDC2, SPIN2B, COMMD6,
DCTN2, ZCRB1, FAHD2B, PSMA2, MRPS21, CAMKV, CAAP1, ATP5MJ, SDHAF3, YAE1, NDUFS3, FAU, CCDC112, NUDT2, NDUFB10, SEC11A, RPL5, RPL6, NAP1L1, ALKBH3, TOMM22, GH2, RBM34, VBP1, TCEAL4,
LIPT2, FGFBP3, MBIP, OARD1, AP1S2, RTF2, FOXA3, TIMM10, HSP90AB1, PLRG1, PSMC1, TMEM216, EIF3H, RBX1, RTCB, DKKL1, EIF3F, VRK1, RNF20, AMZ2P1, TPRKB, TMEM60, COX5A, FAM32A, CCNG1,
RBMX2, SSB, SYNDIG1L, RPS13, RPS3AP5, EIF3M, HNRNPA1, MAGOH, PSMA3, ISCA2, NIPSNAP1, BTF3, CDCA7L, UNG, TAF7, CETN3, NDUFA7, GUCA1A, SF3B5, HSDL1, GPN3, ZCCHC17, ZNF830, NDUFA12, COPS6,
USP44, HINT1, FAM131B, NSMCE1, RPL27A, TERF1, RPL14, DYRK4, COPRS, BUD31, TRIAP1, RPS17, CA11, SLIRP, POLR3G, ODAD4, MRPL1, NDUFB6, LYSET, ATP5MG, ALG8, RPL23, TRIM71, TMEM147, SAMM50
